Organism: Homo sapiens
Source: ChEA3 tissue library, brain
Content: genes co-expressed with the factor in samples of this tissue

Co-expressed genes (300):
AC010740.1, RNF11P2, SLC17A3, RPSAP20, ADAM7, RP11-618P13.1, KRT8P24, RP11-688H10.1, MED28P3, ZNF137P, CTD-3030D20.1, DUX4L51, DDX60, AC006466.5, RP3-450M14.1, RP11-504G3.4, OR1E2, RP11-851M3.1, TRBV5-8, AL049758.2, RP11-184I16.3, MTCO2P16, MTCYBP19, RP11-500K19.2, RP11-342L8.2,
RP11-82O19.2, OR4A14P, CTD-2010I16.1, RP11-348A7.1, ZNF823, RP1-161N10.1, ZNF969P, RESF1, ZFC3H1, UBE2Q2P4Y, UBE2Q2P5Y, POU1F1, RP11-548K12.1, BNIP3P19, RP1-39G22.4, SLC6A20, RP11-829H16.5, CRH, CTB-152G17.4, ZNF627, THAP6, PDS5B, EI24P2, MTND5P1, AKAP13,
RGS13, RP4-635E18.9, OR5AH1P, NKTR, LXN, C1orf56, RIMKLBP2, RP11-21M7.2, USP47, RP11-404P21.8, SLFN12, DMTF1, ABCE1, CCDC150, TECRL, ACRV1, RDH16, UBR2, HTRA4, DYNC2H1, FRMD3, RP1-228P16.7, ZFAND6, CH507-236L23.2, CH507-338C24.2,
CHD1, THAP12P9, TUBGCP5, ASB4, POTEC, PTPN7, SLC5A1, FCRL5, CDH6, HNRNPA1P37, CTD-2313D3.1, RARRES1, ABCC9, COX5BP3, ETV4, GNAI3, EFCAB3, C1orf226, LGI1, RP11-545E8.1, LDHAL6CP, S100PBP, CHRM5, THUMPD1, RNF217,
RP11-12A20.7, OCLN, RP11-490K7.4, RP11-157L3.3, ZNF396, PATE4, RPL21P134, RP11-153M7.3, UBE2Q2P2, HTN3, ADH4, SRSF6, RP11-677M14.5, ANKRD20A19P, PGAM1P9, UBE2Q2P1, GLYATL1, SPATA3, RP11-114H24.4, MCOLN3, EIF4EP1, EPPIN, COL4A4, EIF4E, SRPRB,
PDE6A, C14orf39, TOP2A, RPL21P11, GOLGA6L17P, DCLRE1C, RPL23AP50, SLC23A1, CNOT9, SFTA3, FTCDNL1, TCF23, BSND, THOC2, TPM3P9, ZNF10, WHAMMP3, COX7A2P1, ZNF835, HLTF, HEATR6, PROK2, CALM2, PPIAP7, NCMAP,
PTPN3, SLC30A8, CTCFL, RPL29P7, PSMC1P2, TNFRSF13B, INSL4, CABP4, SAT1, AMD1P4, RGS21, CCDC32, HCG27, CMTR2, TMEM40, RP1-76C18.1, ZNF30, MTPAP, NLRP12, GSTT2, TGIF1, SFMBT2, WTAP, MIER1, NECTIN4,
REXO1L1P, PALB2, RP11-484L7.2, ZSCAN4, OLA1P3, C4BPB, CCDC200, HPGD, WNK3, RIMKLB, VN1R83P, METTL15P1, SLFN12L, MMS22L, RBM6, TP53BP1, PPP1R3B, PRR4, EFHC1, TMEM209, C6orf163, ANKRD10, REDIC1, CTD-2206N4.4, GPATCH2,
CYSLTR1, AC024560.3, POLI, KCNE1, DELEC1, AC006077.4, ZNF555, ZNF662, PRH2, MORF4L1, LY6G6E, GPN1, ATP6V1G1P7, TRHR, USP9YP21, ALG9, CLEC4C, LY9, GALR1, SAR1A, HTN1, IBTK, SRSF3, P2RY14, SLC22A25,
RRM1, CRX, VNN3P, SFT2D2, PON3, CEP192, AC008072.1, TUBE1, STRN3, TIGD1, HARBI1, TMEM150B, ZC3H11D, TRA2A, NIBAN3, PKD1L2, AP002962.1, MB21D2, CTD-2554C21.2, NHSL1, NBPF15, C2CD4A, STT3A, ARHGAP15, LECT2,
NBPF10, UBE2Q2P10, SHLD2, EIF5AP3, CUL4B, GADL1, TANK, AC097711.1, ZNF286A, EPN3, VDAC3, SDR42E1, CCDC169, GIN1, CCNT1, GTSF1, CFAP69, PINLYP, DCDC2, RP11-428G5.7, GUSBP6, CAPZA1, KLHL33, ADGRD2, CHD9,
ZNF12, LINC00680, CRLF3, CRACR2A, RP11-115C21.4, IFNLR1, MRPS21P7, NME7, REV3L, CCDC166, CSNK1A1, CTC-512J14.7, CTC-308K20.4, RP11-572P18.1, LINC02898, AL365202.1, STK31, ODR4, THRAP3, BRCA2, PSMA6, SFTPB, NHLRC3, GOLGA6L22, SEC14L3

Transcription factor: ZNF860 (zinc finger protein 860)
